Phenotype: abnormal olfactory nerve morphology
Species: Mus musculus
Database: Mouse Genome Informatics, Mammalian Phenotype annotations of single-gene genotypes
Description: any structural anomaly of the first cranial nerve, which conveys the sense of smell
Identifier: MP:0005236
Synonyms: abnormal CN-I morphology
Parent terms: is a abnormal cranial nerve morphology
Child terms with annotated genes: absent olfactory nerve (3)

Genes whose perturbation gives this phenotype (17):
- Klf7 (Kruppel-like transcription factor 7 (ubiquitous)): Klf7<tm1Rmz>/Klf7<tm1Rmz> PMID:15964824
- Zfp423 (zinc finger protein 423): Zfp423<tm1Reed>/Zfp423<tm1Reed> PMID:17521568
- Psph (phosphoserine phosphatase): Psph<tm1a(EUCOMM)Hmgu>/Psph<tm1a(EUCOMM)Hmgu>
- Zic3 (zinc finger protein of the cerebellum 3): Zic3<tm1Bca>/Zic3<tm1Bca> PMID:11959836; Zic3<tm1Bca>/Y PMID:11959836; Zic3<tm1Bca>/Zic3<+> PMID:11959836
- Npc1 (NPC intracellular cholesterol transporter 1): Npc1<m1N>/Npc1<m1N> PMID:24391715
- Cntn4 (contactin 4): Cntn4<tm1Yyos>/Cntn4<tm1Yyos> PMID:18367085
- Gli3 (GLI-Kruppel family member GLI3): Gli3<Pdn>/Gli3<Pdn> PMID:2323034; Gli3<Xt>/Gli3<Xt> PMID:6049666
- Morc2a (microrchidia 2A): Morc2a<em1(IMPC)Wtsi>/Morc2a<em1(IMPC)Wtsi>
- Lgals1 (lectin, galactose binding, soluble 1): Lgals1<tm1Rob>/Lgals1<tm1Rob> PMID:8873770
- Ebf2 (early B cell factor 2): Ebf2<tm2.1(Zfp423)Reed>/Ebf2<+> PMID:17521568
- Brd2 (bromodomain containing 2): Brd2<em1(IMPC)Wtsi>/Brd2<em1(IMPC)Wtsi>
- Sh2d3c (SH2 domain containing 3C): Sh2d3c<tm1.1Ebp>/Sh2d3c<tm1.1Ebp> PMID:20881139
- Atp11a (ATPase, class VI, type 11A): Atp11a<tm1a(KOMP)Wtsi>/Atp11a<tm1a(KOMP)Wtsi>
- Pax6 (paired box 6): Pax6<Sey-Neu>/Pax6<Sey-Neu> PMID:11074448
- Zeb1 (zinc finger E-box binding homeobox 1): Zeb1<Tw>/Zeb1<Tw> PMID:11776395
- Dlx5 (distal-less homeobox 5): Dlx5<tm1Jlr>/Dlx5<tm1Jlr> PMID:12533617
- Cnga2 (cyclic nucleotide gated channel alpha 2): Cnga2<tm1Gvr>/Y PMID:10531436

Further genes annotated to more specific terms (1):
Ehbp1l1
